Organism: Arabidopsis thaliana
Source: Gene Ontology annotations
Aspect: biological process
Evidence codes: IMP mutant phenotype

Genes annotated directly (1):
- OSB1 (Primosome PriB/single-strand DNA-binding protein): acts upstream of or within, IMP PMID:17189341

GO term: mitochondrion inheritance
The distribution of mitochondria, including the mitochondrial genome, into daughter cells after mitosis or meiosis, mediated by interactions between mitochondria and the cytoskeleton.
Identifier: GO:0000001
Synonyms: mitochondrial inheritance
Parent terms: is a organelle inheritance; is a mitochondrion distribution
